GO term: DNA integration
Species: Mus musculus
Database: Gene Ontology annotations
Description: The process in which a DNA segment is incorporated into another, usually larger, DNA molecule such as a chromosome.
Identifier: GO:0015074
Parent terms: is a DNA metabolic process
Aspect: biological process
Evidence codes: IDA direct assay; IEA electronic annotation; ISO sequence orthology

Genes annotated directly (4):
- Banf1 (BAF nuclear assembly factor 1): acts upstream of or within, IDA PMID:9465049
- Setmar (SET domain without mariner transposase fusion): involved in, ISO
- Nynrin (NYN domain and retroviral integrase containing): involved in, IEA
- Gin1 (gypsy retrotransposon integrase 1): involved in, IEA
